# Downregulation of TGF-beta receptor signaling

Organism: Homo sapiens
Source: miEAA, miRPathDB Reactome mature

microRNAs (33):
- hsa-miR-18a-5p
- hsa-miR-376c-3p
- hsa-miR-195-5p
- hsa-miR-6750-5p
- hsa-miR-130b-3p
- hsa-miR-33a-3p
- hsa-miR-6730-5p
- hsa-miR-16-5p
- hsa-miR-6822-5p
- hsa-miR-503-3p
- hsa-miR-466
- hsa-miR-3666
- hsa-miR-185-5p
- hsa-miR-760
- hsa-miR-488-3p
- hsa-miR-301a-3p
- hsa-miR-145-5p
- hsa-miR-130a-3p
- hsa-miR-4295
- hsa-miR-454-3p
- hsa-miR-15b-5p
- hsa-miR-6716-5p
- hsa-miR-29b-1-5p
- hsa-miR-4643
- hsa-miR-323a-3p
- hsa-miR-17-5p
- hsa-miR-140-5p
- hsa-miR-100-5p
- hsa-miR-20a-5p
- hsa-miR-615-3p
- hsa-miR-653-5p
- hsa-miR-590-5p
- hsa-miR-301b-3p
